Organism: Drosophila melanogaster
Source: FlyEnrichr library GO Biological Process 2018
Set type: genes annotated to a Gene Ontology biological process

Genes (16):
hll, bgm, qvr, Sh, EcR, BTBD9, wake, Acer, SIFa, cue, Ih, Ets96B, homer, mld, Hk, Shab

Set: positive regulation of circadian sleep/wake cycle, sleep (GO:0045938)
